Organism: Rattus norvegicus
Source: Rat Genome Database disease ontology annotations
Evidence codes: ISO sequence orthology

Genes annotated directly (1):
- Tcl1a (Tcl1 family Akt coactivator A): ISO from OMIM

Disease: T-Cell Lymphoma 1A
Identifier: DOID:9004189
Parent terms: is a T-cell non-Hodgkin lymphoma
